Organism: Caenorhabditis elegans
Source: Alliance of Genome Resources disease annotations
Evidence codes: IEA electronic annotation

Associated genes (2):
- K11H3.3 (Putative tricarboxylate transport protein, mitochondrial): implicated via orthology, IEA based on SLC25A1 (Hsa), sea (Dme)
- Y37B11A.3 (Citrate transport protein): implicated via orthology, IEA based on SLC25A1 (Hsa), sea (Dme)

Disease: combined D-2- and L-2-hydroxyglutaric aciduria
A 2-hydroxyglutaric aciduria characterized by neonatal-onset encephalopathy with severe hypotonia, intractable seizures, respiratory distress, and lack of psychomotor development resulting in early death that has material basis in homozygous or compound heterozygous mutation in the SLC25A1 gene on chromosome 22q11.21.
Identifier: DOID:0111619
Synonyms: combined D-2-hydroxyglutaric acidemia and L-2-hydroxyglutaric acidemia; combined D-2-hydroxyglutaric aciduria and L-2-hydroxyglutaric aciduria; combined D,L-2-hydroxyglutaric aciduria; D2L2AD; D,L-2-HGA; D,L-2-hydroxyglutaric acidemia
Parent terms: is a 2-hydroxyglutaric aciduria; is a autosomal recessive disease
